Norovirus Hu/Norwalk/10238/2009/VNM protein p48 (gene: POL)
Homo sapiens, Enrichr library Virus-Host PPI P-HIPSTer 2020

Set type: human proteins that interact, or are predicted to interact, with a virus or viral protein
Resource: http://phipster.org/

Genes (43):
- VARS1 (valyl-tRNA synthetase 1)
- EVL (Enah/Vasp-like)
- STAT1 (signal transducer and activator of transcription 1)
- GRB2 (growth factor receptor bound protein 2)
- SRC (SRC proto-oncogene, non-receptor tyrosine kinase)
- CD8A (CD8 subunit alpha)
- MEX3C (mex-3 RNA binding family member C)
- YLPM1 (YLP motif containing 1)
- NPM1 (nucleophosmin 1)
- EZR (ezrin)
- ARHGEF11 (Rho guanine nucleotide exchange factor 11)
- ELAVL1 (ELAV like RNA binding protein 1)
- VCAM1 (vascular cell adhesion molecule 1)
- PFAS (phosphoribosylformylglycinamidine synthase)
- FMNL1 (formin like 1)
- BRCA1 (BRCA1 DNA repair associated)
- SRPK2 (SRSF protein kinase 2)
- TP53 (tumor protein p53)
- ENAH (ENAH actin regulator)
- STAT3 (signal transducer and activator of transcription 3)
- HSP90AA1 (heat shock protein 90 alpha family class A member 1)
- DIAPH1 (diaphanous related formin 1)
- ITGA4 (integrin subunit alpha 4)
- EP300 (EP300 lysine acetyltransferase)
- GSK3B (glycogen synthase kinase 3 beta)
- HSP90AB1 (heat shock protein 90 alpha family class B member 1)
- EGFR (epidermal growth factor receptor)
- DAAM1 (dishevelled associated activator of morphogenesis 1)
- MSN (moesin)
- SNRPE (small nuclear ribonucleoprotein polypeptide E)
- ESR1 (estrogen receptor 1)
- SUMO2 (small ubiquitin like modifier 2)
- CDK2 (cyclin dependent kinase 2)
- ARHGEF4 (Rho guanine nucleotide exchange factor 4)
- HSPA5 (heat shock protein family A (Hsp70) member 5)
- FASLG (Fas ligand)
- CTNNB1 (catenin beta 1)
- WASF1 (WASP family member 1)
- BAG3 (BAG cochaperone 3)
- TARS1 (threonyl-tRNA synthetase 1)
- ARRB2 (arrestin beta 2)
- FN1 (fibronectin 1)
- PDE4D (phosphodiesterase 4D)
